Gene list: genpath
Species: Homo sapiens
Database: Enrichr library Enrichr Users Contributed Lists 2020
Set type: gene lists contributed by users
Resource: https://maayanlab.cloud/Enrichr

Genes (459):
ABCA6 ABCA8 ABCA9 ABCC4 ABO ACADL ACSM2A ACSM2B ADAMTS7 AGAP1 AGRN AHNAK2 AKAP3 ALPK2 ANAPC1 APOL1 APOL2 APOL3 APOL4 AQP12A AQP12B ARCN1 ARHGAP27 ATF7IP2 B4GALNT2
BCL2 BMP8A BMP8B BRCA1 BRWD1 BST1 CABIN1 CACNA1B CATSPER2 CCDC157 CD300LF CDC42BPG CDH15 CDH16 CDH20 CDK5RAP2 CDSN CECR2 CELA3A CELA3B CEP120 CEP192 CIITA CLEC18A CLEC18B
CLEC18C CLN3 CMYA5 CNTNAP3 CNTNAP3B CNTNAP3C CNTNAP4 COL6A2 COLEC12 COMT CPNE7 CPT1B CSMD3 CYB5D1 CYP21A1P CYP21A2 CYP2D6 CYP2D7 CYP4A11 CYP4A22 DCC DGKQ DHX36 DIAPH3 DNAH17
DNAH2 DNAH3 DNAH8 DNAH9 DNALI1 DPYD DSC1 DSG1 EEF2K EEF2KMT EFCAB3 EFCAB5 EFCAB6 EML2 EOMES EPHB3 EPHX1 EPM2A ERCC5 ERI2 ESPN ESYT2 EVPL FADS6 FAM131C
FAM171A2 FAM174B FAM185A FAM86B1 FAM86B2 FARP1 FCGBP FEZ2 FFAR3 FHOD3 GAA GAS2L2 GCC2 GEMIN4 GFAP GOLGB1 GPR42 GSPT1 GSTT2 GSTT2B HAVCR1 HELZ HLA-DQA1 HLA-DQA2 HLA-DQB1
HLA-DQB2 HPS4 HRNR HS3ST4 HUNK HYDIN IGHE IGSF5 IL17RA IL4R IMMT IQGAP2 IRX6 ISCU ITGA6 ITGAE ITGB2 ITGB4 ITSN1 KCNG4 KCNJ12 KCNJ18 KCP KIF19 KIF20B
KIF2B KIR2DL1 KIR2DL2 KIR2DL3 KIR2DL4 KIR2DL5A KIR2DL5B KIR2DP1 KIR2DS1 KIR2DS2 KIR2DS3 KIR2DS4 KIR2DS5 KIR3DL1 KIR3DL2 KIR3DL3 KIR3DP1 KIR3DS1 KLF12 KLHDC4 KLRC2 KLRC4 KREMEN2 KRT32 KRT35
KRT36 KRT39 KRT40 KRT6A KRT6B KRT6C KRTAP1-1 KRTAP1-3 KRTAP1-4 KRTAP1-5 KRTAP10-1 KRTAP10-10 KRTAP10-11 KRTAP10-12 KRTAP10-2 KRTAP10-3 KRTAP10-4 KRTAP10-5 KRTAP10-6 KRTAP10-8 KRTAP10-9 KRTAP12-2 KRTAP12-3 KRTAP3-3 KRTAP4-11
KRTAP5-4 LDHAL6A LDHAL6B LGALS9 LGALS9B LGALS9C LILRA1 LILRA2 LILRA3 LILRA4 LILRA6 LILRB1 LILRB2 LILRB5 LIMS1 LIPI LMO7 LOXHD1 LRRC37A LRRC37A2 LRRC37A3 LRRC37B LYZL1 LYZL2 MAMDC4
MC1R MFSD6L MLX MOCOS MOV10L1 MPPE1 MRM1 MRO MRPL28 MRPL9 MSLNL MST1 MST1L MTMR3 MTRR MUC16 MUC17 MUC2 MUC4 MUC5AC MUC5B MUC6 MYADML2 MYBBP1A MYH4
MYO15B MYO16 MYO18B MYO19 MYO1C MYO5B MYOM1 NAALADL2 NECAB2 NEFH NETO1 NFATC3 NMT1 NOS2 NUDT7 OCA2 OR13C9 OR2L2 OR2L3 OR2L5 OR2L8 OR4C15 OR4S2 OR51Q1 OR7A10
OR7A17 OXCT2 PABPC1 PABPC3 PARP4 PCCA PCDH9 PCDHA4 PCDHA6 PCDHA8 PCDHB10 PCDHB9 PCNT PDE4DIP PDILT PDPR PDXDC1 PDXDC2P PEMT PIBF1 PIGQ PKD1L2 PKD1L3 PLA2G4D PLIN4
PLXNB2 PMFBP1 POLR2J POLR2J2 POLR2J3 POM121 POM121B POM121C PPL PRB1 PRB2 PRB3 PRB4 PRH1 PRH2 PRIM2 PSTPIP2 RAI1 RANBP2 RASA4 RASA4B RFT1 RHOT2 RHPN2 RHPN2P1
RIBC2 RIMBP3 RIMBP3B RIMBP3C RNF32 RNF39 RNF43 RP1L1 RPGRIP1L RPRML RPS9 RTTN SACK1E SCAPER SCARF2 SCEL SCN11A SDK2 SEC14L3 SEC22B SENP7 SERPINB10 SERPINB11 SIM2 SLC14A1
SLC14A2 SLC15A1 SLC39A11 SLCO1C1 SLFN5 SMTN SMYD4 SPEF2 SPNS3 SRGAP2 SULT1A1 SULT1A2 SULT1A3 SULT1A4 SUSD2 SVIL TAF1C TBCD TEKTL1 TGIF1 TMC6 TMPRSS2 TNK1 TNRC6C TNXA
TNXB TPTE TPTE2 TRAP1 TREH TRIM34 TRIM43 TRIM43B TRIM49 TRIM49B TRIM49C TRIM49D1 TRIM49D2 TRIM51 TRIM51G TRIM64 TRIM64B TRIM64C TRIM66 TRIM77 TRPM2 TSPAN10 TTLL6 TUBA3C TUBA3D
TUBB3 TUBGCP6 UBASH3A UMODL1 USP16 USP17L1 USP17L10 USP17L11 USP17L12 USP17L13 USP17L15 USP17L17 USP17L18 USP17L19 USP17L2 USP17L20 USP17L21 USP17L22 USP17L24 USP17L25 USP17L26 USP17L27 USP17L28 USP17L29 USP17L3
USP17L30 USP17L4 USP17L5 USP17L6P USP17L7 USP17L8 USP18 USP31 USP32 USP41P USP43 USP6 VPS53 VWDE WASH2P WASH3P WASH4P WASH6P WASHC1 WWOX XYLT1 ZFHX3 ZFPM1 ZKSCAN2 ZNF107
ZNF208 ZNF267 ZNF286A ZNF286B ZNF729 ZNF836 ZNF841 ZNF91 ZNF99
